positive regulation of protein phosphorylation
Rattus norvegicus, Gene Ontology annotations

Any process that activates or increases the frequency, rate or extent of addition of phosphate groups to amino acids within a protein.

Identifier: GO:0001934
Synonyms: positive regulation of protein amino acid phosphorylation; up regulation of protein amino acid phosphorylation; up-regulation of protein amino acid phosphorylation; upregulation of protein amino acid phosphorylation
Parent terms: is a regulation of protein phosphorylation; is a positive regulation of protein modification process; is a positive regulation of phosphorylation
Regulates: positively regulates protein phosphorylation
Child terms with annotated genes: positive regulation of protein autophosphorylation (1); positive regulation of peptidyl-serine phosphorylation (3); positive regulation of protein kinase activity (35); positive regulation of peptidyl-tyrosine phosphorylation (7)
Aspect: biological process
Evidence codes: IDA direct assay; ISS sequence or structural similarity

Genes annotated directly (4):
- Il34 (interleukin 34): involved in, ISS PMID:18467591
- Fndc1 (fibronectin type III domain containing 1): acts upstream of or within, IDA PMID:19723622
- Ngf (nerve growth factor): involved in, IDA (has input Rps3; happens during phosphatidylinositol 3-kinase/protein kinase B signal transduction) PMID:20605787
- Gas6 (growth arrest specific 6): involved in, IDA PMID:18374201

Genes annotated directly: involved in, ISS (15):
Arrb1 Atg14 C3 Cib1 Hdac3 Kdr Mt3 Niban1 Ppia Ppial4d Rac1 Rack1 Ralbp1 Thpol1 Vegfa

Further genes annotated to more specific terms (38):
- Adcy8 (adenylate cyclase 8)
- Adcyap1 (adenylate cyclase activating polypeptide 1)
- Akap13 (A-kinase anchoring protein 13)
- Als2 (alsin Rho guanine nucleotide exchange factor ALS2)
- Arl2bp (ARF like GTPase 2 binding protein)
- Bdnf (brain-derived neurotrophic factor)
- C1qtnf9 (C1q and TNF related 9)
- Cacul1 (CDK2-associated, cullin domain 1)
- Ceacam1 (CEA cell adhesion molecule 1)
- Crebl2 (cAMP responsive element binding protein-like 2)
- Csf1r (colony stimulating factor 1 receptor)
- Erbb4 (erb-b2 receptor tyrosine kinase 4)
- Ereg (epiregulin)
- Fgd4 (FYVE, RhoGEF and PH domain containing 4)
- Fgf1 (fibroblast growth factor 1)
- Hes1 (hes family bHLH transcription factor 1)
- Hmga2 (high mobility group AT-hook 2)
- Jak2 (Janus kinase 2)
- Jtb (jumping translocation breakpoint)
- Lep (leptin)
- Mad2l2 (mitotic arrest deficient 2 like 2)
- Map3k7 (mitogen activated protein kinase kinase kinase 7)
- Nrg1 (neuregulin 1)
- Pdcd10 (programmed cell death 10)
- Pdgfb (platelet derived growth factor subunit B)
- Pdgfrb (platelet derived growth factor receptor beta)
- Psmd10 (proteasome 26S subunit, non-ATPase 10)
- Ptk2b (protein tyrosine kinase 2 beta)
- Rap1a (RAP1A, member of RAS oncogene family)
- Rapgef2 (Rap guanine nucleotide exchange factor 2)
- Reln (reelin)
- Rhoa (ras homolog family member A)
- Spdya (speedy/RINGO cell cycle regulator family member A)
- Srcin1 (SRC kinase signaling inhibitor 1)
- Stk11 (serine/threonine kinase 11)
- Strada (STE20 related adaptor alpha)
- Tab2 (TGF-beta activated kinase 1/MAP3K7 binding protein 2)
- Thy1 (Thy-1 cell surface antigen)
